Relations of Homo sapiens ATN1 in curated interaction databases, through Pathway Commons

ATN1 interacts with ACBD4 (IntAct) [PMID 32814053]; ACP2 (IntAct) [PMID 32814053]; AGRN (IntAct/BioGRID) [PMID 16713569]; ALG13 (IntAct/BioGRID/HPRD) [PMID 16713569]; ALKBH8 (IntAct) [PMID 32814053]; AMPH (IntAct) [PMID 32814053]; APOO (BioGRID) [PMID 32877691]; AR (IntAct/BioGRID) [PMID 33640491]; ARF3 (IntAct/BioGRID/HPRD) [PMID 16713569]; ARL6IP5 (HPRD) [PMID 16713569]; ARMCX4 (IntAct) [PMID 32814053]; ASB13 (IntAct) [PMID 32814053]; ASXL2 (BioGRID) [PMID 16713569]; ATP9A (HPRD) [PMID 16713569]; ATRX (HPRD) [PMID 14645126]; AUTS2 (IntAct/DIP/BioGRID) [PMID 25519132]; BAG3 (IntAct/BioGRID) [PMID 32296183, 32814053]; BAG6 (IntAct/BioGRID/HPRD) [PMID 16713569]; BAHD1 (IntAct) [PMID 32814053]; BAIAP2 (IntAct/BioGRID/HPRD) [PMID 10332026, 16713569, 32814053]; BCL2L11 (HPRD) [PMID 16713569]; BECN1 (IntAct/BioGRID) [PMID 28445460]; BET1 (IntAct) [PMID 32814053]; BOK (IntAct) [PMID 32814053]; C11orf54 (IntAct) [PMID 32814053].
ATN1 interacts with CACNB1 (IntAct/BioGRID/HPRD) [PMID 16713569]; CARD9 (IntAct) [PMID 32814053]; CASP1 (BIND/HPRD) [PMID 9535906]; CASP3 (BIND/HPRD) [PMID 9361003, 9535906]; CASP7 (BIND) [PMID 9535906]; CASP8 (BIND) [PMID 9535906]; CBFA2T2 (IntAct/BioGRID/HPRD) [PMID 16713569]; CBFA2T3 (IntAct) [PMID 16966434]; CD209 (IntAct) [PMID 32814053]; CENPJ (IntAct/BioGRID/HPRD) [PMID 16713569]; CHRD (IntAct/BioGRID/HPRD) [PMID 16713569]; CITED2 (HPRD) [PMID 16713569]; CLDN11 (IntAct) [PMID 32814053]; CNPY3 (IntAct) [PMID 32814053]; COX4I1 (IntAct) [PMID 32814053]; CRACR2A (IntAct/BioGRID) [PMID 16713569]; CRIP2 (IntAct/BioGRID/HPRD) [PMID 16713569]; CSNK2A1 (IntAct/DIP/BioGRID) [PMID 25519132, 32296183, 32814053]; CSNK2A2 (DIP) [PMID 25519132]; CSNK2B (DIP) [PMID 25519132]; CTNND2 (BioGRID) [PMID 10332026]; CTSH (IntAct) [PMID 32814053]; CXXC1 (BioGRID) [PMID 24981860]; DCAF7 (IntAct/DIP) [PMID 25519132, 32814053]; DDA1 (BioGRID) [PMID 37689310].
ATN1 interacts with DGCR6L (IntAct/BioGRID) [PMID 32296183]; DMPK (IntAct/BioGRID/HPRD) [PMID 16713569]; DMRT3 (IntAct/BioGRID) [PMID 32296183]; DUSP10 (IntAct) [PMID 32814053]; DVL1 (BioGRID) [PMID 10332026]; DVL2 (IntAct/BioGRID/HPRD) [PMID 16713569]; ECM1 (IntAct/BioGRID/HPRD) [PMID 16713569]; EFEMP1 (IntAct/BioGRID/HPRD) [PMID 16713569]; EFEMP2 (IntAct/BioGRID/HPRD) [PMID 16713569]; EGFL8 (IntAct) [PMID 32814053]; EIF4B (IntAct) [PMID 32814053]; EP300 (DIP) [PMID 25519132]; ESRP1 (IntAct) [PMID 32814053]; ETNK2 (IntAct/BioGRID) [PMID 32296183]; EWSR1 (IntAct/BioGRID/HPRD) [PMID 16713569, 24999758]; FAAP20 (IntAct) [PMID 32814053]; FAM163A (IntAct) [PMID 32814053]; FASTK (IntAct) [PMID 32814053]; FBLN1 (IntAct/BioGRID/HPRD) [PMID 16713569]; FBLN2 (IntAct/BioGRID/HPRD) [PMID 16713569]; FBLN5 (IntAct/BioGRID/HPRD) [PMID 16713569]; FBRS (DIP) [PMID 25519132]; FOXA1 (BioGRID) [PMID 30572598]; FXR1 (IntAct/BioGRID) [PMID 21653829]; FXR2 (IntAct/BioGRID) [PMID 21653829].
ATN1 interacts with G2E3 (IntAct) [PMID 32814053]; GALNT6 (HPRD) [PMID 16713569]; GAPDH (BioGRID/HPRD) [PMID 16713569]; GATA1 (IntAct) [PMID 32814053]; GCC1 (IntAct/BioGRID/HPRD) [PMID 16713569]; GIGYF1 (IntAct/BioGRID/HPRD) [PMID 16713569]; GIGYF2 (BioGRID) [PMID 20696395]; GPR52 (IntAct) [PMID 32814053]; GRB10 (IntAct) [PMID 32814053]; GRN (IntAct/BioGRID/HPRD) [PMID 16713569]; HCFC1 (BioGRID) [PMID 24981860]; HCFC2 (BioGRID) [PMID 24981860]; HEXIM1 (HPRD) [PMID 16713569]; HGS (IntAct/BioGRID) [PMID 32296183]; HINFP (BioGRID) [PMID 17577209]; HK3 (IntAct) [PMID 32814053]; HMG20B (IntAct) [PMID 32814053]; HNRNPF (IntAct/BioGRID) [PMID 32296183]; HNRNPH1 (BioGRID) [PMID 26760575]; HSPG2 (IntAct/BioGRID/HPRD) [PMID 16713569]; IHO1 (IntAct) [PMID 32814053]; IL16 (IntAct) [PMID 32814053]; INCA1 (IntAct) [PMID 32814053]; ITCH (BIND/BioGRID/HPRD) [PMID 9647693]; JAG2 (IntAct/BioGRID/HPRD) [PMID 16713569].
ATN1 interacts with KANSL1 (BioGRID) [PMID 24981860]; KANSL2 (BioGRID) [PMID 24981860]; KANSL3 (BioGRID) [PMID 24981860]; KAT14 (BioGRID) [PMID 24981860]; KAT6A (IntAct/BioGRID/HPRD) [PMID 16713569]; KAT6B (IntAct/BioGRID/HPRD) [PMID 16713569]; KAT7 (BioGRID/HPRD) [PMID 16169070]; KAT8 (BioGRID) [PMID 24981860]; KDM2A (BioGRID) [PMID 36209140]; KLF3 (IntAct) [PMID 32814053]; KLHL20 (IntAct) [PMID 32814053]; KMT2A (BioGRID) [PMID 24981860]; KMT2B (BioGRID) [PMID 24981860]; KMT2C (BioGRID) [PMID 24981860]; KRT31 (IntAct/BioGRID/HPRD) [PMID 16713569]; KRT8 (IntAct) [PMID 32814053]; KRT81 (IntAct) [PMID 32814053]; KRTAP12-2 (IntAct/BioGRID) [PMID 32296183]; KRTAP15-1 (IntAct/BioGRID) [PMID 32296183]; KRTAP19-2 (IntAct/BioGRID) [PMID 32296183]; KRTAP19-5 (IntAct/BioGRID) [PMID 32296183, 32814053]; KRTAP19-7 (IntAct) [PMID 32814053]; KRTAP4-12 (IntAct/BioGRID/HPRD) [PMID 16713569]; KRTAP6-2 (IntAct/BioGRID) [PMID 32296183]; KRTAP8-1 (IntAct) [PMID 32814053].
ATN1 interacts with KRTAP9-3 (IntAct/BioGRID) [PMID 32296183]; LASP1 (IntAct) [PMID 32814053]; LENG8 (IntAct/BioGRID) [PMID 16713569, 32296183]; LGALS9C (IntAct) [PMID 32814053]; LMX1A (IntAct) [PMID 32814053]; LOXL4 (IntAct) [PMID 32814053]; LRP2 (IntAct/BioGRID/HPRD) [PMID 16713569]; LTBP1 (IntAct/BioGRID/HPRD) [PMID 16713569]; LTBP4 (IntAct/BioGRID/HPRD) [PMID 16713569]; LYST (BioGRID/HPRD) [PMID 11984006]; MAGI1 (BIND/BioGRID/HPRD) [PMID 9647693]; MAGI2 (BIND/BioGRID/HPRD) [PMID 9647693]; MAP7D1 (IntAct/BioGRID/HPRD) [PMID 16713569]; MAPK11 (IntAct) [PMID 32814053]; MBIP (BioGRID) [PMID 24981860]; MBP (IntAct/BioGRID/HPRD) [PMID 16713569]; MCRS1 (BioGRID) [PMID 24981860]; MDFI (IntAct/BioGRID/HPRD) [PMID 16713569]; MEGF11 (IntAct/BioGRID/HPRD) [PMID 16713569]; MEGF6 (IntAct/BioGRID/HPRD) [PMID 16713569]; MEGF8 (IntAct/BioGRID) [PMID 16713569]; MEN1 (BioGRID) [PMID 24981860]; METTL13 (IntAct) [PMID 32814053]; MLST8 (IntAct) [PMID 32814053]; MRPL49 (IntAct) [PMID 32814053].
ATN1 interacts with NAA38 (IntAct) [PMID 32814053]; NCK2 (IntAct/BioGRID/HPRD) [PMID 16713569]; NELL1 (IntAct/BioGRID/HPRD) [PMID 16713569]; NELL2 (IntAct/BioGRID/HPRD) [PMID 16713569]; NMU (IntAct) [PMID 32814053]; NOC2L (BioGRID/HPRD) [PMID 16713569]; NR2E1 (BioGRID) [PMID 16481466, 22675500]; NUDC (IntAct) [PMID 32814053]; NUP35 (BioGRID) [PMID 32344865]; NUP43 (BioGRID) [PMID 37689310]; OLIG3 (IntAct/BioGRID) [PMID 32296183]; P4HA3 (IntAct/BioGRID) [PMID 32296183]; PAX9 (IntAct/BioGRID) [PMID 35140242]; PCGF3 (DIP) [PMID 25519132]; PCGF5 (DIP) [PMID 25519132]; PCGF6 (DIP) [PMID 25519132]; PCSK5 (IntAct/BioGRID/HPRD) [PMID 16713569]; PDCD6IP (HPRD) [PMID 9647693]; PDCL (IntAct) [PMID 32814053]; PFKL (IntAct/BioGRID/HPRD) [PMID 16713569]; PHF20 (BioGRID) [PMID 24981860]; PHF20L1 (BioGRID) [PMID 24981860]; PIN1 (IntAct/BioGRID) [PMID 32296183]; PITX1 (IntAct/BioGRID) [PMID 32296183]; PITX2 (IntAct/BioGRID) [PMID 32296183].
ATN1 interacts with PLEKHA5 (IntAct) [PMID 16713569]; PLSCR1 (IntAct/BioGRID/HPRD) [PMID 16713569]; POLR2E (IntAct) [PMID 32814053]; PPP1R21 (IntAct) [PMID 32814053]; PROP1 (IntAct) [PMID 23732115]; PRPF39 (IntAct) [PMID 32814053]; PRRC2A (IntAct/BioGRID/HPRD) [PMID 16713569]; PRRC2B (IntAct/BioGRID/HPRD) [PMID 16713569]; PSMA3 (IntAct/BioGRID/HPRD) [PMID 16713569]; PSME3 (IntAct/BioGRID/HPRD) [PMID 16713569, 32814053]; PTGS2 (IntAct) [PMID 32814053]; PTTG1IP (IntAct) [PMID 32814053]; RAD54L2 (IntAct/BioGRID) [PMID 16713569]; RBBP5 (BioGRID) [PMID 33961781]; RBFOX1 (IntAct/BioGRID/HPRD) [PMID 16713569, 32814053]; RBFOX2 (IntAct/BioGRID/HPRD) [PMID 16713569]; RBM10 (IntAct/BioGRID/HPRD) [PMID 16713569]; RBM14 (IntAct/DIP/BioGRID) [PMID 25519132, 32296183]; RBM4 (IntAct) [PMID 32814053]; RBM4B (IntAct/BioGRID) [PMID 32296183]; RBPMS (IntAct/BioGRID/HPRD) [PMID 16713569]; RCHY1 (IntAct/BioGRID/HPRD) [PMID 16713569]; RERE (IntAct/DIP/BioGRID/HPRD) [PMID 10814707, 16713569, 24981860, 25519132]; RHOJ (IntAct) [PMID 32814053]; RHOXF2 (BioGRID/HPRD) [PMID 16713569].
ATN1 interacts with RIGI (BioGRID) [PMID 32513696]; RING1 (DIP) [PMID 25519132]; RNF115 (BioGRID) [PMID 22315970]; RNF2 (DIP) [PMID 25519132]; RNF208 (IntAct) [PMID 32814053]; RNF31 (IntAct/BioGRID/HPRD) [PMID 16713569]; RNF4 (BioGRID) [PMID 29180619]; RUNX1T1 (IntAct/BioGRID/HPRD) [PMID 10973986, 16713569, 32296183]; RYBP (DIP) [PMID 25519132]; SAXO4 (IntAct/BioGRID) [PMID 32296183]; SDCCAG8 (IntAct) [PMID 32814053]; SEMA4G (IntAct) [PMID 32814053]; SERPINB8 (BioGRID) [PMID 33961781]; SETD1A (BioGRID) [PMID 24981860]; SETD1B (BioGRID) [PMID 24981860]; SGF29 (BioGRID) [PMID 24981860]; SGSM1 (IntAct) [PMID 32814053]; SH3RF1 (BioGRID) [PMID 32296183]; SHANK3 (IntAct/BioGRID) [PMID 21653829]; SIAH1 (IntAct/BioGRID/HPRD) [PMID 16713569, 21988832, 32814053]; SIAH2 (IntAct/BioGRID/HPRD) [PMID 16713569]; SLC17A2 (HPRD) [PMID 16713569]; SLC25A15 (HPRD) [PMID 16713569]; SLC25A48 (IntAct/BioGRID) [PMID 32296183]; SLIT1 (IntAct/BioGRID/HPRD) [PMID 16713569].
ATN1 interacts with SNRNP40 (BioGRID) [PMID 37689310]; SP7 (IntAct/BioGRID) [PMID 35140242]; SPAG5 (IntAct/BioGRID) [PMID 16713569]; SPATA46 (IntAct) [PMID 32814053]; SPATS1 (IntAct) [PMID 32814053]; SPON2 (IntAct) [PMID 32814053]; SPRY4 (IntAct) [PMID 32814053]; SS18L1 (IntAct/BioGRID) [PMID 32296183]; SSPOP (BioGRID/HPRD) [PMID 16713569]; STAC (IntAct) [PMID 32814053]; STX11 (IntAct) [PMID 32814053]; STXBP4 (IntAct/BioGRID/HPRD) [PMID 16713569]; SUFU (IntAct) [PMID 32814053]; SUV39H1 (IntAct) [PMID 32814053]; SYNCRIP (IntAct) [PMID 32814053]; SYVN1 (IntAct/BioGRID/HPRD) [PMID 16713569]; TADA3 (BioGRID) [PMID 24981860]; TAF1 (BioGRID) [PMID 31753913]; TBXT (IntAct/BioGRID) [PMID 35140242]; TCAP (IntAct) [PMID 32814053]; TEKT3 (IntAct/BioGRID) [PMID 32296183]; TENT5B (IntAct) [PMID 32814053]; TEP1 (IntAct/BioGRID/HPRD) [PMID 16713569]; TERF1 (BioGRID) [PMID 20811636]; TERF2 (BioGRID) [PMID 20811636].
ATN1 interacts with THADA (IntAct) [PMID 32814053]; TIMM17B (IntAct) [PMID 32814053]; TIPARP (BioGRID) [PMID 35439318]; TLE1 (BioGRID/HPRD) [PMID 16169070]; TLE3 (DIP/BioGRID) [PMID 25519132, 37689310]; TLE5 (IntAct/BioGRID/HPRD) [PMID 16713569]; TLX1 (IntAct/BioGRID) [PMID 35140242]; TMPRSS6 (IntAct) [PMID 32814053]; TMTC1 (IntAct) [PMID 32814053]; TNFAIP8 (IntAct/BioGRID) [PMID 32296183]; TNIP3 (IntAct) [PMID 32814053]; TPM3 (IntAct) [PMID 32814053]; TRIM25 (BioGRID) [PMID 29117863]; TRIP6 (IntAct/BioGRID/HPRD) [PMID 16713569]; TSACC (IntAct) [PMID 32814053]; TSC1 (IntAct/BioGRID) [PMID 21653829]; TSPAN2 (IntAct) [PMID 32814053]; UNKL (IntAct) [PMID 32814053]; UQCC1 (IntAct) [PMID 32814053]; USP2 (IntAct/BioGRID) [PMID 32296183]; USP54 (IntAct/BioGRID/HPRD) [PMID 16713569]; VIM (BioGRID/HPRD) [PMID 16169070]; WDR5 (IntAct/DIP/BioGRID) [PMID 16713569, 24981860, 25519132, 26186194, 27705803, 28514442 and 2 more]; WWOX (IntAct/BioGRID) [PMID 24550385, 32814053]; WWP1 (BIND/IntAct/BioGRID/HPRD) [PMID 9647693, 16713569].
ATN1 interacts with WWP2 (BIND/IntAct/BioGRID/HPRD) [PMID 9647693, 16713569, 32814053]; YAF2 (DIP) [PMID 25519132]; YAP1 (IntAct/BioGRID) [PMID 27684187, 35044719]; YEATS2 (BioGRID) [PMID 24981860]; ZHX1-C8orf76 (IntAct) [PMID 32814053]; ZMYND8 (IntAct/BioGRID) [PMID 16713569]; ZNF444 (IntAct) [PMID 32814053]; ZNF503 (IntAct/BioGRID) [PMID 32296183]; ZNF608 (IntAct/DIP/BioGRID) [PMID 17503969, 24981860, 25519132]; ZNF609 (DIP/BioGRID) [PMID 24981860, 25519132]; ZNF862 (IntAct) [PMID 16713569]; ZSWIM8 (IntAct/BioGRID/HPRD) [PMID 16713569]; ZZZ3 (BioGRID) [PMID 24981860].